Akodon boliviensis: curated Gene Ontology annotations
Source: UniProt-GOA
Evidence codes: ISS sequence or structural similarity

mitochondrial inner membrane (cellular component, GO:0005743)
- MT-CYB (Cytochrome b): located in, ISS
